Organism: Homo sapiens
Source: ChEA3 tissue library, upper GI
Content: genes co-expressed with the factor in samples of this tissue

Co-expressed genes (300):
CD46P1, CA1, ABC13-47656900H15.1, TPT1P8, FRG2B, MARCHF3, CHST2, HMGN1P8, RPSAP45, RBM38, ANK1, ANKRD9, MAP2K3, KCNT1, SLC22A4, CTD-3006G17.2, RP11-166B2.1, MFSD2B, SIAH2, HEMGN, CCRL2, MPND, SLC4A1, RPL17P25, NATD1,
C10orf95, POLR3A, PIM2, GFRA3, RP11-801G16.2, RELB, HBM, CA2, EIF5, RPL12P11, TICAM1, MAN2A2, C6orf118, CYP26A1, DNAJC4, RGCC, RAB36, CAPS2, GMPR, STYK1, PROSER2, OR7E37P, NDST2, FAXDC2, CPOX,
POLR1D, UBAC1, PIM1, DMTN, DCUN1D5, MPP1, ARG1, TAL1, NCOA4, SFT2D1, UCP2, RNF10, ABCB10, UTP6, TPRG1L, GID8, SLC25A21, CCNO, TANK, CLDN15, SAMD10, ST20, TMEM229B, AL592183.1, NLN,
SYVN1, CFAP52, GLP1R, NR3C2, RP11-545E8.1, COG3, HBD, OSBP2, TMCC2, TMEM191A, KCMF1, TLCD4, BTF3P10, PAQR3, BORCS5, NMNAT1, BTD, TRAK2, MKRN1, GRTP1, RPL15P3, GCDH, MAP2K7, TMUB2, NINJ2,
ARL4A, ISG20, GPR146, VCF1, CHCHD10, CDC34, PTGR1, ARRDC2, HBB, ANKRD46, IRAK2, NUP153, ASH2L, BTF3L4P2, TOP1, DCAF12, RPL21P132, FAIM, HCCS, YPEL3, FIS1, FBXO7, GYPA, PSME4, RP11-367G18.2,
MEX3D, GCNA, STX1B, UBR2, ZNF627, BABAM1, DYRK3, OAZ1, RSAD2, PRDX2, BLVRB, ADRB2, WARS2, ARFIP2, AHSP, IRX5, ST20-MTHFS, GYPC, TRIM58, PPOX, WDR4, CCDC117, KCTD20, BSG, LRRC61,
R3HDM4, CTD-2021K4.1, AKNA, UBE2F, CCK, GLRX5, GPCPD1, CTSV, CLMB, MST1, TESC, MYL4, RIPOR3, ST6GALNAC4, MICE, SNCA, ZNF511, PI4K2A, TNFAIP1, ULK4, KDM7A, BNIP3L, AC007192.4, ATG2B, PNP,
MXI1, MIGA2, CCNDBP1, UROD, CFAP46, GFUS, RIOK3, MNX1, KLHL20, DUSP6, WDR26, TENT5C, LYL1, RP2, NIPA2, CDK11A, RAP1GAP, NACAP7, CDPF1, SLC25A37, AC010677.5, SLC25A10, TMEM200B, CPEB4, PYCR2,
CSTL1, TRNAU1AP, KDM3A, TRPV2, PAM16, PGAP4, C3orf52, ZNF746, SPTA1, SERP1, EMC4, TRIM55, RANBP10, SLC2A1, H2AC25, ERMAP, E2F2, GOLGA7, FAM171A2, XPO7, FECH, POU5F2, CNPPD1, FBXO9, ALKBH7,
CALCOCO1, AC004381.6, CTC-487M23.8, LY9, ADIPOR1, FBXO33, EIPR1, G3BP2, PTP4A2, RBX1, EGLN3, FAM53C, CREBRF, CTD-2026D20.3, RICTOR, NFE2, EMC3, RP11-599B13.6, RPL35AP26, BPGM, NCAN, FAAP24, RP11-173M1.5, UBE2H, TRAPPC13,
FCHO2, STK17A, ZBTB48, MICAL2, SMIM1, BCAS3, RAPGEF2, SNX29P1, BIN3, ZFAND3, NMU, FLCN, P2RX6, DEUP1, NDEL1, MTARC1, ATP6V0C, SOX6, NRG4, HBA1, SLC30A10, SEMA4G, HBG2, SLC14A1, RBM15,
DNAJC6, GUK1, TMEM234, ESPN, POP5, TMEM89, TBCEL, PPIL1, ZFAND6, C1D, CTDSP1, TNNT3, HBZP1, DCAF8, EPB42, TBC1D30, CRIP1, NEK2, MORN2, HBA2, RASL10A, SPECC1, WDR49, KLHL15, OARD1

Transcription factor: GATA1 (GATA binding protein 1)
